exonuclease activity
Pseudomonas aeruginosa PAO1, Gene Ontology annotations

Catalysis of the hydrolysis of ester linkages within nucleic acids by removing nucleotide residues from the 3' or 5' end.

Identifier: GO:0004527
Parent terms: is a nuclease activity; is a hydrolase activity, acting on ester bonds
Child terms with annotated genes: phosphodiesterase I activity (1); DNA exonuclease activity (15); RNA exonuclease activity (10); 3'-5' exonuclease activity (21); 5'-3' exonuclease activity (4)
Aspect: molecular function
Evidence codes: IEA electronic annotation

Genes annotated directly: enables, IEA (7):
PA1012, orn, PA3232, sbcB, rnt, dnaQ, PA1575

Further genes annotated to more specific terms (25):
crc, dnaE, dnaN, holB, PA0404, PA0669, PA1865, PA2138, PA3200, PA4172, PA4282, pnp, polA, polB, recB, recC, recD, recJ, rnd, rnr, rph, sbcD, xseA, xseB, xthA
